GO term: global genome nucleotide-excision repair
Species: Candidozyma auris
Database: Gene Ontology annotations
Description: The nucleotide-excision repair process in which DNA lesions are removed from nontranscribed strands and from transcriptionally silent regions over the entire genome.
Identifier: GO:0070911
Synonyms: GG-NER; GGR; global genome NER; global genomic nucleotide-excision repair; global genomic repair
Parent terms: is a nucleotide-excision repair
Aspect: biological process
Evidence codes: IEA electronic annotation

Genes annotated directly (1):
- B9J08_002752: acts upstream of or within, IEA
